eticlopride
Homo sapiens, Probes & Drugs

Targets (8):
- ADRA1A (adrenoceptor alpha 1A): biochemical pActivity 6.95
- ADRA2C (adrenoceptor alpha 2C): biochemical pActivity 6.16
- DRD1 (dopamine receptor D1): biochemical pActivity 6.95
- DRD2 (dopamine receptor D2): biochemical pActivity 10.0
- DRD3 (dopamine receptor D3): biochemical pActivity 10.0
- DRD4 (dopamine receptor D4): biochemical pActivity 7.61
- HTR1A (5-hydroxytryptamine receptor 1A): biochemical pActivity 5.75
- HTR2A (5-hydroxytryptamine receptor 2A): biochemical pActivity 6.12
